Organism: Homo sapiens
Source: Harmonizome dataset COSMIC Cell Line Gene CNV Profiles
Set type: cell line
Association: gene-cell line associations by copy number variation of gene across cell lines
Measurement: copy number variation by microarray

High copy number (13):
BASP1-AS1, MARCHF11, BASP1, ZNF622, RETREG1, LOC401177, MYO10, FBXL7, PRDM9, PMCHL1, CDH18, CDH12, GUSBP1

Low copy number (24):
- DAPL1 (death associated protein like 1)
- WDSUB1 (WD repeat, sterile alpha motif and U-box domain containing 1)
- TANC1 (tetratricopeptide repeat, ankyrin repeat and coiled-coil containing 1)
- KCNJ3 (potassium inwardly rectifying channel subfamily J member 3)
- MIR4785 (microRNA 4785)
- ACVR1 (activin A receptor type 1)
- ACVR1C (activin A receptor type 1C)
- UPP2 (uridine phosphorylase 2)
- PKP4 (plakophilin 4)
- GPD2 (glycerol-3-phosphate dehydrogenase 2)
- CYTIP (cytohesin 1 interacting protein)
- CCDC148-AS1 (CCDC148 antisense RNA 1)
- CCDC148 (coiled-coil domain containing 148)
- ERMN (ermin)
- NR4A2 (nuclear receptor subfamily 4 group A member 2)
- GALNT5 (polypeptide N-acetylgalactosaminyltransferase 5)
- RBMS1 (RNA binding motif single stranded interacting protein 1)
- PLA2R1 (phospholipase A2 receptor 1)
- LY75 (lymphocyte antigen 75)
- ITGB6 (integrin subunit beta 6)
- MARCHF7 (membrane associated ring-CH-type finger 7)
- CD302 (CD302 molecule)
- LY75-CD302 (LY75-CD302 readthrough)
- BAZ2B (bromodomain adjacent to zinc finger domain 2B)

Gene list: HO-1-N-1
